Gene list: Reed syndrome
Species: Homo sapiens
Database: Enrichr library Rare Diseases AutoRIF Gene Lists
Set type: genes associated with a disease
Resource: https://amp.pharm.mssm.edu/geneshot/

Genes (308):
BORA, MARS1, MAPT, ADNP, CAPN1, TLR7, THOC2, HPS3, PALM, CEACAM5, PTCH1, KDR, PLEKHM1, C2, B9D1, GALE, HLA-DQA1, LSR, CPE, CD79B, SNX15, APOBEC3G, INS, PDCD1, RAPSN,
TYR, KCNQ1, SHBG, CCS, BRCA2, PGK1, SRC, BRCA1, CDK13, SH2D1A, SNRPN, APOBEC3F, NOD2, TLE5, SEMA3E, CYP19A1, PRKN, APP, HLA-DRA, TAT, STAT1, TIGIT, CD14, STING1, MIP,
FYN, DKC1, SBDS, CAPS, PNKP, MLH1, EIF2S3, ARL2, CD79A, CD80, C6, DDC, HP, SARS1, LMNA, APOB, CFP, CCR3, COL4A4, FST, TRAF5, TRAF1, MYC, MICA, RHO,
PAH, ERCC6, ACD, SMS, PDF, CXCR2, TERT, MAK, CHRNA1, PDK4, PFKL, PF4, IL6, SNRPF, TRIM37, RAN, TG, ILK, SP1, SSB, FURIN, TNF, CASP1, CD5, HPS1,
MVP, IL10, CD163, PER1, ARC, TXN, CBS, VWF, DICER1, CD1A, CCL22, CFH, VHL, SOD1, CA1, NAPB, ADA, MTOR, TRAF2, MPL, CRB1, DROSHA, TRPV1, AGA, GHR,
STOML3, SCT, ATP7A, AQP6, NAV1, HDAC6, CLCN5, FH, NUCLEOLIN, DAG1, UROD, CSK, MSN, PARN, GAL, IFNG, TCF7L2, IGKV3-20, RO60, PTH, WDR62, GLA, BSCL2, TTC8, C7,
F3, CDKN1A, TLR4, GLI3, LGALS3, CYP3A5, FBN1, C5, PAX5, ANG, ZAP70, BBS4, FBXW4, CYP2D6, HMGB1, B9D2, SYP, NOG, OCRL, ERCC1, BCL2, TUBG1, FEV, PSMD3, PICALM,
USP7, AHR, F2, TINF2, CXCR4, RAC2, ARG1, SCD, STX2, BBS1, AQP4, HSD11B1, CD28, ACY1, CCL3, TCF4, CD34, DR1, KY, PCNA, FAT3, PTEN, PAG1, NODAL, APC,
CCL4, CFL1, FLNA, KCNA5, HAVCR2, DSCAM, MSH2, CA3, PCK2, NIPA1, ACE, CD4, COL4A5, MEN1, HLA-DRB1, BPI, CHRNE, LSS, TRH, MSH6, CLC, TWIST2, MCC, PCSK9, KCNH2,
CD2, CALM3, POLE, FAP, IFNB1, CD68, AIP, NOD1, ABCB1, BAD, HLA-E, CD40, SELL, PGD, RAC1, SPARC, SRI, CD19, CYP3A4, IL17C, TNFSF8, TANK, CCL2, FAS, APOE,
CXCL10, ACR, POMC, CDC73, CSF3R, PDCD1LG2, MKS1, FMR1, CCR2, BAX, HLA-DQB1, IDH2, HMOX1, VDR, NRG1, CMIP, XPA, TRIM5, CA2, CCR5, NES, BDNF, HLA-C, EGF, PMS2,
ITCH, MPO, CR1, TRAF6, CYFIP2, CAST, IRF4, SCN5A, HTR2A, TSC2, CAD, CHD7, PGM1, SPOP, GFAP, RTEL1, CLCN4, PIP, STRADA, REV1, LBP, BCR, IGHV3-23, TRAF4, DPP4,
NGF, TRAF3, LARS1, MSC, C3, LCAT, CD74, STAR
